Organism: Mus musculus
Source: Mouse Genome Informatics, Mammalian Phenotype annotations of single-gene genotypes

Genes whose perturbation gives this phenotype (4):
- Ttll1 (tubulin tyrosine ligase-like 1): Ttll1<tm1Seto>/Ttll1<tm1Seto> PMID:20498047
- Edaradd (EDAR associated via death domain): Edaradd<cr-3J>/Edaradd<cr-3J>
- Dnai1 (dynein axonemal intermediate chain 1): Dnai1<tm1.1Leo>/Dnai1<tm1.1Leo> PMID:20498047
- Chrne (cholinergic receptor, nicotinic, epsilon polypeptide): Chrne<tm2Vwi>/Chrne<tm2Vwi> PMID:22178625

Further genes annotated to more specific terms (3):
- Dsg3 (desmoglein 3)
- Efemp2 (epidermal growth factor-containing fibulin-like extracellular matrix protein 2)
- Traf4 (TNF receptor associated factor 4)

Phenotype: abnormal respiratory sounds
any anomaly in the noises heard over any part of the respiratory tract
Identifier: MP:0001950
Parent terms: is a abnormal respiration
Child terms with annotated genes: stridor (2); wheezing (2)
